Organism: Macaca mulatta
Source: Gene Ontology annotations
Aspect: cellular component
Evidence codes: IBA biological aspect of ancestor; IEA electronic annotation

Genes annotated directly (1):
- COL3A1: part of, IBA; IEA

GO term: collagen type III trimer
A collagen homotrimer of alpha1(III) chains; type III collagen triple helices associate to form fibrils.
Identifier: GO:0005586
Parent terms: is a fibrillar collagen trimer
